# dystrophin-associated glycoprotein complex

Organism: Homo sapiens
Source: Harmonizome dataset COMPARTMENTS Text-mining Protein Localization Evidence Scores
Set type: cellular component
Association: protein-cellular component associations from automated text-mining of biomedical literature
Measurement: association by text-mining

A multiprotein complex that forms a strong mechanical link between the cytoskeleton and extracellular matrix; typical of, but not confined to, muscle cells. The complex is composed of transmembrane, cytoplasmic, and extracellular proteins, including dystrophin, sarcoglycans, dystroglycan, dystrobrevins, syntrophins, sarcospan, caveolin-3, and NO synthase. (Gene Ontology, GO_0016010)

Genes (120):
DMD, DAG1, SGCA, SGCD, SGCG, SGCB, UTRN, SSPN, LAMA2, SGCE, DYSF, SNTB1, DTNB, SNTA1, SGCZ, SNTB2, CAPN3, CAV3, FKTN, ITGA7, POMGNT1, FKRP, AQP4, DYTN, SNTG2,
SNTG1, FLNC, DRP2, MYOT, KCNJ10, HMSD, DNM2, DGKZ, ELP1, NLGN2, PRX, LAMB2, DTNBP1, MGAT4C, EMD, B3GALNT2, POMK, CMYA5, DCTN4, RAPSN, VCL, DGCR2, ACTN2, CCDC85B, CACNA1S,
ADHFE1, MUSK, KCNJ12, POMT1, NOS1, PLEK, SPTB, TBX1, ARHGEF9, EGFLAM, MTFR1, GNE, IQSEC3, HMG20B, LGALS3, LAMA4, TRIM32, CMAHP, LMNA, GRB2, PRAMEF12, NRXN3, NEB, LAMA5, PLAGL1,
MSTN, SYNM, ATP2A1, NAP1L2, KIF5A, CIB2, PDK4, SOS1, CHKB, MYOD1, SLC4A7, NRG3, TUSC3, HIRA, WNT2, TTN, MLC1, AGRN, CASQ1, ACHE, CASQ2, LDB3, MAPK12, B3GALNT1, ACSS1,
ADAM12, MIR222, GPX7, POLDIP3, GPHN, TENM1, AKT1, CAV1, SLMAP, PKN1, CHAD, TCAP, RAC3, RAC1, AKAP1, KIF21A, PMM2, GLDN, KCNJ16, RAB23
